# LTF (lactotransferrin)

Organism: Homo sapiens
Source: ChEA3 tissue library, hematopoietic
Content: genes co-expressed with the factor in samples of this tissue

Co-expressed genes (300):
LCN2, CRISP3, ARG1, ADGRG3, CAMP, ANXA3, PGLYRP1, S100P, ABCA13, CHIT1, PADI4, CYP4F3, OLFM4, S100A8, PLBD1, BPI, HP, GCA, LRRC4, CLEC4D, ITGAM, B4GALT5, ORM1, CDA, FCAR,
CEACAM8, ORM2, MMP9, TMEM89, CRISP2, DEFA1B, GVINP2, DEFA4, IVNS1ABP, LIPM, CD177, S100A9, GJB6, CEACAM6, CEACAM3, MCEMP1, RP11-379K17.9, DEFA3, BST1, RAB19, S100A12, ALOX5AP, P2RY13, CKAP4, GLT1D1,
RAB31, CYBB, IL18RAP, MNDA, KIF21B, CEBPE, PADI2, GPR84, APMAP, TCN1, DEFA8P, RAB27A, AMPD3, MMP25, CEACAM1, OR6K3, RP11-52B19.1, DEFA1, RFLNB, RP11-723C11.2, RGL4, NLRC4, FCN1, CH17-296N19.1, SLPI,
OR10V2P, CLTCL1, PYGL, MSRB1, BMX, CPNE3, MGAM, SPATC1, TFF3, RPL9P33, GYG1, PROKR2, AC018755.18, HK3, B4GALNT3, DEFT1P, OLR1, KRTAP16-1, DUSP13B, ALOX5, SIGLEC5, EMB, AC006946.12, STOM, DRC1,
RETN, IPCEF1, LTA4H, SIRPB1, RP11-115L11.1, CYP4F10P, ANKRD34B, GPR160, BASP1, TKT, LASP1, PSG6, MS4A3, CSGALNACT2, MMP27, ARHGAP24, GRK6, MMP8, PRRT4, MEGF9, RP4-742C19.12, NCF2, OR6N1, FGR, CHI3L1,
SYNE1, KLF5, ARRB2, DEFA6, AP5B1, RP11-3B12.4, UGCG, CD177P1, CDKN2D, PGD, RNASE3, CNN2, TAAR1, STBD1, CCPG1, CD101, AL672296.1, STX3, NLRP9P1, NADK, CORO1A, ITPRIP, HLX, SORT1, LIN7A,
ABTB1, ANXA11, DYSF, RP1-161N10.1, OR6K6, LILRA3, ZDHHC18, MXD1, RP11-550I24.3, TMEM170B, PTPRJ, ZBTB7B, RP11-392E22.5, MRTFA, FYB1, PXN, TREML2, SLCO4C1, MAPK14, DZIP1L, C5AR1, ARHGAP9, CA4, RTN3, TSPO,
NBEAL2, JDP2, SLC22A15, SNX18, VASP, EFHD2, TP53I11, STIMATE-MUSTN1, NFAM1, RP5-837O21.8, NCF4, FZD9, SH3BP5L, CCDC88B, CRACDL, VSTM1, CAP1, ENTPD2, SIGLEC14, UBTD1, ULK1, CAPN3, CD24, CTD-2104P17.1, THEMIS2,
PLEKHO2, LCE5A, RP11-392E22.9, RNF24, CEACAM4, EHD1, ATP2C2, SLC9A8, OR2A2, NCF1C, PNPLA2, ICAM3, RP11-807H22.6, ELANE, PSTPIP1, FMNL1, ADSS2, MBD6, KIAA0513, SIRPA, RP11-317B3.2, BTNL8, NDUFB4P7, CALM1, NTNG2,
SLC28A3, CTSG, PRKCD, FOLR3, TSPAN2, CLEC12A, CST7, CSTA, FPR1, PLPPR2, TNFRSF10C, MYO1F, LRP10, RNF166, SLA, C19orf38, ZDHHC3, OSCAR, PIWIL4, IL17RA, C3AR1, TARM1, DOK3, HMGB2, FRAT2,
AC008984.7, VNN2, ACSL1, FHIP1B, RAB44, RASSF5, HLA-C, DNAJC5, ARAP3, FAM107B, MYL6, RP1-37N7.5, QPCT, PPP1R3D, APAF1, CD200R1, OR2A13P, GTPBP1, GPSM3, HMGN1P32, LMTK1, DNAJC19P2, RNF149, CLEC12B, MXD3,
ARHGAP30, ENTPD1, EVI2B, CXCR1, IRS2, PROK2, AFF2, ADAM8, KDM7A, COL17A1, ANKRD22, STX11, LGALS12, LRRK2, GMIP, CORO2A, ELOVL3, XKRYP1, XKRYP2, ITGB2, ADGRE3, CLCP2, SERPINB10, ENPP4, OR56A7P
